PD178761
Homo sapiens, Probes & Drugs

Targets (4):
- OPRD1 (opioid receptor delta 1): cellular pActivity 6.73
- OPRL1 (opioid related nociceptin receptor 1): cellular pActivity 7.8
- OPRK1 (opioid receptor kappa 1): cellular pActivity 6.54
- OPRM1 (opioid receptor mu 1): cellular pActivity 7.62
